SP1 (part 1 of 4)
Homo sapiens, Harmonizome dataset ENCODE Transcription Factor Targets

Sp1 transcription factor. The protein encoded by this gene is a zinc finger transcription factor that binds to GC-rich motifs of many promoters. The encoded protein is involved in many cellular processes, including cell differentiation, cell growth, apoptosis, immune responses, response to DNA damage, and chromatin remodeling. Post-translational modifications such as phosphorylation, acetylation, glycosylation, and proteolytic processing significantly affect the activity of this protein, which can be an activator or a repressor. Three transcript variants encoding different isoforms have been found for this gene. [provided by RefSeq, Nov 2014] (NCBI Entrez Gene Database, 6667)

Link: http://www.ncbi.nlm.nih.gov/gene/6667
Set type: transcription factor
Association: target gene-transcription factor associations by binding of transcription factor near transcription start site of gene
Measurement: transcription factor DNA-binding by ChIP-seq

Genes (10891):
MIR639, JAKMIP2, GPER1, NRP1, RNF122, OTUB1, ALDOC, C11orf24, PLA1A, MGME1, PSMA4, MESD, SLC5A9, CCDC28A, FLII, BOLA1, LOC100507377, RTF2, FAM222A, IL20RB, AASDH, PHLDB3, ART4, ORM2, RGPD2,
LINC00114, DDIT4L, FAM167B, PSEN2, BMF, BDP1, SLC25A21, LTV1, CCDC138, ADH6, FIRRM, MIR3939, MRPS33, LOC100507600, GNAQ, METTL22, OGT, ECH1, HIPK4, ALG10B, PNPT1, FBXW7, BMP8B, COMMD3-BMI1, ALDH18A1,
CAPRIN2, APLF, CDON, MRPL54, DNAJC12, NR0B1, DEDD, ALX4, H3C8, CIMIP6, FOXK1, NUMB, GPR119, ADAMTS9, NAPG, ATXN2, BNIP1, ERF, NOS1AP, ABCB8, MYO9B, CMBL, RRAGB, GLUD2, MTMR12,
CHRND, MRM2, PSG4, PSRC1, ARAF, SLC15A2, KLRC2, HMGCS1, AQR, PITHD1, RNGTT, CHST11, FAM204A, SHOC2, LIME1, COG5, GXYLT1, LOXL1, BLOC1S2, KLC3, GRAMD2A, EEF1AKMT3, RBAK, ITPK1, AGA,
MIR4513, CRTC2, COL21A1, MIR4666A, SMARCA4, BMP8A, CHCHD5, BBS1, RNASEH2A, PKP3, CAPG, DDX49, NDC1, C11orf52, SAE1, FLNA, GOLGA6A, PTPRQ, HMGN2, CYP20A1, HYAL3, DENND5B, IER3IP1, HTATIP2, CFAP43,
RHEB, ELAVL1, ACTR8, KCTD10, NTMT2, EPCIP-AS1, APEX2, GUSBP2, PFKFB1, ESCO1, CRB3, CIRSR, LOC286190, MIR591, CDH10, CNNM3, DDX60L, NAGA, SKA2, CPNE3, LAMB3, CIRBP-AS1, R3HCC1L, PI4KB, H2AC4,
LOC642236, KLF7, OGDHL, ABCA1, CABLES1, CT45A5, CPS1, LETM2, KRI1, LOC100286922, SERHL, SERF2-C15ORF63, OMA1, PAGR1, DEGS1, SERF1B, NIPA2, H2AC25, ARPIN-AP3S2, MSRB3, LOC100287015, PI4KAP2, ARL11, MIR18A, EDA,
PITPNM1, MAGOHB, FLVCR1-DT, IVD, KCNE3, PA2G4P4, GPSM2, SGSM3, FAM47E, KMT2D, ACVR2B, VPS35L, MED18, ANAPC5, RNF44, MTHFD1L, KRTAP3-1, CNOT7, DUSP4, PCSK5, BCL7A, SCAMP4, B3GNT7, CDK5RAP2, PARVA,
NR2C2AP, SHPK, DYNLT1, PNPLA7, ANG, LDLRAD1, SAXO6, SLC67A1-AS, NDUFB3, SKIDA1, PRKCA, ARPC2, SLC36A4, AMIGO3, DNAAF9, MELTF, HAPLN4, LEO1, CNNM2, SNORD139, KCNG3, PTX3, RBM34, ASGR2, MYO5C,
LOC100289495, ANKRD49, NUP214, FSD1, COLGALT1, RPL13, ANKRD53, S100A13, RNF138P1, AK9, ATF7IP, FMNL3, PICK1, ADRA1D, MLXIP, MIR3660, HELZ, COMMD5, C16orf95, SLMO2-ATP5E, PDGFD, GOLGA6B, LYRM1, FYTTD1, ACP5,
INPP5D, FKBP8, FERMT2, LINC02875, CRPPA, COMMD9, ARL1, CEP135, KEAP1, ATP5MC3, SCRT1, ENO1, RAB35, OAZ2, APC, DPH5, LINC00336, PPCS, RUNDC1, GATA3, MIR3652, GPR158, DOHH, CD99L2, MYO1B,
CPEB2, FAM156A, CWF19L1, MIR4451, EMX2, CAVIN2, RAB6B, GDPGP1, GALNT6, MIR182, ERRFI1, PRX, SIPA1, KHDRBS2, GATM, ATXN7L1, MYPN, MIR1250, GPD2, CDADC1, NDUFAB1, BRAF, GSTO1, CTSO, RHOBTB2,
JPX, SF1, ROR1, PACSIN2, DOK3, MRPL57, LOC100129083, MTF1, LOC100130417, KLF5, CFLAR, MIR17HG, BCOR, PSMG1, FBXW2, ATE1, EML3, NDUFB5, MIR1539, POLL, DHRS4L2, GULP1, IMMT, SENP2, SCIMP,
NXF1, RASA4, GHDC, ANKS1A, PLEKHO2, NUAK2, CCNE1, CCDC112, FCSK, ERN1, BMAL2, MMS22L, MAGED2, PSMB8, NWD1, RIPK1, BCAT2, GLO1, MIR193A, ELF4, LITAF, CATSPER2P1, LAMTOR1, IFT172, DDX47,
CLVS1, EID3, MSC, DSE, MAPT, NT5DC3, CABYR, IL31RA, DNAJC4, RBM14, L2HGDH, ADSS2, FAM197Y2, SDC2, RAB5C, MIR638, NR2F6, ATF6, EPHA4, CSMD2, PRKRA, C5orf34, NXT1, ARHGEF40, LIMK2,
ALG1, COX6C, CTNS, ESPNL, CD83, MYL11, HIRA, ATG4A, FAM120C, SH2B2, RCN2, CD55, PDHA1, DUS3L, KLC1, NDEL1, RP9, P3H2, FOSL1, DPP3, LIMD1, SLC5A6, MIR17, MINK1, ANKRD20A3P,
GPR132, PI4K2A, PRKAB2, HERC3, PDIA5, CCDC42, CIMAP1B, SHE, DNAJC21, DRC8, CNOT1, F13B, HSPBAP1, LRP4, LOC100128164, ERVK13-1, BOC, RAPH1, NPTX1, GABPB1-IT1, RPAP3, GRHPR, NECAP1, TAMALIN, LIMK1,
H3C1, SFXN1, SELPLG, MIR4664, QRICH1, ACP2, LYRM4, POLM, MRPS17, LOC100506083, APPBP2, HPCAL1, RPL3L, OXNAD1, ATP6V0C, MIR3926-2, MED8, ANAPC10, NDUFC2-KCTD14, C1orf216, CALN1, NIPSNAP3A, PTK7, CAMKK1, FERMT3,
CENPE, FLJ36777, ARL4C, DLAT, GGT3P, LRRK2, RGPD6, CHST4, OR2T35, CHKB, SERF1A, MYORG, DNAJC24, IL1RAP, CHST13, GOLGB1, NELFB, FAS, FAM225B, PSTK, DUSP7, CYP7A1, DDOST, IMMP1L, KNSTRN,
MIR4313, EMP2, LGALS9C, MAIP1, RBM48, NDUFAF6, SLMAP, MUCL3, MOCS3, C14orf93, BCL2L12, MIR4317, MRPL3, AMN1, LNX1, BHLHE41, EPHB4, JOSD2, NLK, LRRIQ1, PCBP1-AS1, CHPT1, SESN1, MKS1, NAT8B,
KBTBD3, SLC2A3, CYC1, SAC3D1, SLC66A1, ATG2B, ANKRD34B, MIR1181, CHRFAM7A, SMAD4, EIF2D, LRP2BP, ARID2, IL13RA1, NFATC2, MRRF, CISD3, LIG1, FYB2, RAB28, CSRNP3, DDX23, GOLGA5, EAF1, LEMD2,
ADH4, NCAPG2, SLC9A6, EIF2AK4, HERC2P3, OR1D4, CCNE2, ARGLU1, KDM2B, ANXA7, MXRA7, PMVK, MRGPRX1, MRPL14, SLC27A5, NFKB1, DUX4L6, RNMT, CAPRIN1, LOC400958, HECTD3, NUDT9, MAPKAPK5-AS1, PTPRF, SLC39A4,
LOC100129034, PIERCE1, HEXD, CEP41, NHEJ1, MINDY4, MZT1, FUT2BP, MAP2K3, PPP2R3B, TIMCC, PTPRCAP, PARK7, HS2ST1, MOAP1, ORMDL3, HSBP1L1, MFSD2B, RAB42, PMF1, PELI2, RNF2, NCBP2, CAD, MDM4,
SLC25A38, DCAF17, ABCE1, LOC100507634, MFN2, CALCOCO1, PLXDC1, INTS12, ADM, PRPF4, COXFA4L2, PLXNC1, CTSD, ANO8, LOC100093631, NFKBIE, PSMC3IP, HRH1, ACSF3, N4BP2, MRPL21, PPP1R37, NKAPD1, EMB, PSMD12,
F8A3, SAP18, LRRC27, MIR320E, SCP2, MOSPD1, PCGF6, ACSS3, ARHGAP1, UTP4, GSDMD, PTPA, BDH1, AJM1, KDM1B, KLKB1, METTL13, SF3B3, HID1, GGN, ITGB5, B4GALT6, TMEM268, OR7E5P, G6PD,
ATP8B3, AMIGO2, PMM1, RPP25, CACFD1, ACTR10, MAP4, DHX29, FRAT2, CEP97, DNAJB4, MDH1, LDHA, ARHGAP31, RSPRY1, HEXIM1, KIAA0513, LIX1L, SHB, GEMIN5, PDXDC1, COP1, RWDD1, CFAP20DC, ARL6IP4,
RHBG, DNAJC2, MIR548AD, MTUS1, SLC39A8, RRN3P3, PPP1R12A, MIR3678, MRPS22, PHF10, INCENP, B2M, RAET1G, CASP8AP2, BMPR1A, PLEKHG4, CLDN2, AP1S1, SEMA5A, R3HCC1, POM121, MIR5047, CCDC174, LARP1, ITGA3,
BICD2, CIAPIN1, BBOF1, CCT2, EEF1A1, MARCHF8, LOC100131564, SLC30A9, EBF1, PTGR2, PLEKHM1P1, RPS6KB1, HYCC1, MTRFR, LOC100288069, PTPRT, C1orf94, MIR941-1, NFYB, MIR769, NSMCE4A, HNRNPA1, NDUFAF8, OTUD6B, MICU2,
SERPINA1, SH2D3A, CREM, MOB1A, NAGLU, FKBP2, LINC00324, ALB, GPR148, APOBEC3D, RALGPS1, AUP1, RNF32-DT, CNNM1, NAA80, CD44, DMAC2, KLF12, RMRP, DCDC1, RANBP10, LINC00482, MIR3177, RICTOR, CCT6A3P,
RNF38, POM121L2, POGLUT3, BTD, ATP1B2, GABRG2, LSM14A, PCGF2, GAST, CRISPLD1, GPCPD1, APPL1, GOLM1, SHC1, GNG5, PIPOX, RPGRIP1L, MPP4, PTP4A2, NUDT18, LRRC8B, SHLD2P3, MMP23B, CSH1, RPL32P3,
CDK5, CLP1, RNF13, ARL2, RAN, SLAMF1, DRG2, CDIP1, ABHD17A, RDX, RBMS2, RPL7A, ARPC4, HS1BP3, PLTP, LTN1, CDC14A, CPAP, C9orf40, AKT2, H2AC15, AKR1C1, RUNDC3A, NUCLEOLIN, OXCT1,
OPRL1, POLE2, KNG1, MANEA, PPP5C, NLE1, CLDN4, RAP1GDS1, S100A10, MIR1184-3, RECQL4, HEXB, MAST4, NSUN3, AP3B1, CDK18, MIR22, ABLIM1, GPI, SLX1A, LYZ, AFG3L2, ATG4B, MROH8, CORO7,
GEN1, JAK2, LAGE3, NEK4, HM13, SELENOO, KIF21B, DISC1, ONECUT2, PROM1, SERINC4, S100A6, CD40, SLC9B1, EIF4EBP2, PLEKHH3, KLRC4, CDKN2B-AS1, MPI, BPIFB2, MAP3K8, SNORD138, MMGT1, L1CAM, FKBPL,
FCGR2C, BUD31, HES7, ABCC6P2, PAPOLG, SLAIN1, ABCG2, FAM110A, MIR3622A, CYP27A1, EPM2AIP1, PPP2R5A, SAA1, RARA, HSPA2, GCA, PIAS3, CCDC180, KIF1C, IL32, EEIG1, KCNH4, KCTD7, NUDT16, NSMF,
POLR2F, HAL, BID, GPATCH2, SLC35F6, SLC29A2, BMP6, IRS1, HMGA1, ANKRA2, EBI3, CFAP144, SCO2, PPP1CC, POFUT1, PCP4L1, NDUFB1, ITGA5, ATAD3A, ECHDC3, NOL12, CDC20B, BRWD1-AS1, DHRS1, MIR1252,
SETD3, PCMTD2, NOB1, SGTB, ARHGAP24, SENP3-EIF4A1, HARBI1, PRKCSH, KDM5C, ALDH4A1, PHPT1, S100A2, LOC100507564, PTRH1, PRDM10, CD70, SAXO2, EPCAM, KREMEN1, FOXC1, SLIT3, RBM7, GCNA, LOC339593, PCID2,
HPCAL4, NFIA, IGF1R, LOC146513, NOSIP, PFDN5, MARVELD1, SLITRK5, EDEM2, CCDC28B, ISYNA1, EFCAB14, SLC26A1, DCDC2, PIGH, NTN4, HNRNPD, HSD3B7, LMBRD1, HERC6, ERCC6, ENO4, WASHC2C, MYEF2, MAL2,
ACE, MIR1324, ITPRIPL2, QTMAN, ARHGAP44, MIR3928, ENSA, ICAM1, KIF3C, ALKBH3, LGALS14, NADK, FHAD1, DECR2, MFGE8, BPGM, GABPB2, CCSAP, NOC2L, KRTAP5-11, NDUFA10, GFOD2, SLC7A6, ACOT7, ISX,
ERAP1, LRRC1, DHRS12, EXOSC5, FPGT, DLX6, C19orf12, RAB33B, FAT4, PRDM9, FAHD1, MANF, EZH2, PCBD2, HACD2, PDS5A, HOXB13, PDZK1IP1, COG3, HAX1, HDLBP, RPL13A, FOXL2NB, HOTAIRM1, CBR1,
ADAMTS17, ERGIC1, PPM1E, LOC730668, FAU, C8orf33, RAB34, SLC66A3, LCA5, MIR1282, OPN3, VCF1, RNF10, ATXN7L3B, FMR1, PABPC1, FDXR, CEP72, NBPF11, ALS2, NF2, PEX26, INE1, RDH13, ATG13,
NHP2, NHLRC3, MX2, NICOL1, CDKAL1, DGKE, POU3F2, CRABP2, HNRNPA0, VSIR, MXI1, PI4K2B, NRBP1, IGF2BP3, MIR25, NDUFS1, KCTD11, EPRS1, KCNQ5, OFD1, SLC35A4, ABCC2, EXD1, E2F3, LAMTOR2,
IFIT5, NOL3, GBP4, RAB11A, SHFL, TSLIG3B, MAPK1, IRX2, RBM26-AS1, CAMK1D, OLFML3, CSTF2, RDH14, LRP11, PANK1, RNF130, HSP90AB1, LOC728323, NIPSNAP1, NAP1L1, C22orf39, GUSBP9, ANLN, HBQ1, PABIR2,
PDCL3, ADAM8, ANGEL1, MIR24-2, CNIH1, MORF4L2, SH3RF1, OR4F29, RACK1, CYB5R3, DNAJB11, PTPDC1, FBXL15, CHD9, PPP2R5E, ARHGEF26-AS1, NCEH1, PKIG, HLCS, ETFB, CHERP, IMP3, MSTO1, FOXA2, HS3ST1,
ATP2B4, OSBP, PTGDS, RPAP2, LOC100506990, FAIM, RPL37, MIR100HG, H2AC19, CD2AP, DUSP28, PGPEP1L, NAA30, PCLO, GUSB, GJB3, DENND5A, FANCG, KIZ, RGS5, ANO6, RSPH6A, LRRC10B, INO80B, SLC30A10,
BRD3OS, RPL26, LOC339807, FBLN1, HDAC3, RPE, RPS13, GAS1, SLC38A2, H1-9P, PSG10P, CYFIP2, ASXL1, MIR3150B, DNAJC11, DFFB, NIPBL, MYLK3, NR1D1, MTHFD2L, MIR4493, LTO1, PSMC4, MCTS1, CFAP206,
GGCT, SFRP2, DYNLL2, JAG2, LXN, IQCE, KLHL20, MAN2A1, ALG13, RBM17, CIPC, MAD1L1, IGF2R, ARF5, SLC25A18, MIR3143, CDK20, MED14, CYB5D2, AIMP1, PNKP, GBGT1, GCNT1, H2BC12, BCDIN3D,
GOLM2, GDF9, GRK6, SLC60A2, FAM184A, NFYA, CTNNB1, GAN, EXOSC2, DNAH9, INSR, ANGPTL5, NUDT13, LARGE2, RALB, LOC100131655, GINS2, WHRN, MT1E, NTNG2, RAB40B, MIR941-3, RAD21L1, SLC35A1, GADD45GIP1,
ARID3A, RAB3GAP1, PPT1, CUZD1, PLCB1, SLC22A25, C1D, IDE, SMC6, S100A3, ECI1, CFAP119, POU2F1, DAP3, SAMTOR, PLEKHB1, CHRNB4, SEZ6L2, DESI2, SERP1, MEPCE, BAP1, APOE, RANBP17, CDK2AP2,
RCC2, NHLRC1, GNE, NUDT16L2P, CHLSN, CNTLN, C11orf91, SIRAL1, PBX2, MRPS34, LRRC20, ARK2N, ADAT1, PARP2, FSIP1, PIAS2, NENF, PAQR3, EIF1, SC5D, FHIP1B, DDB1, ICA1, DNAJC3, IRF7,
SLC22A4, AGBL5, COQ2, RAX, CPSF7, CLCF1, MINDY1, C3orf18, EMC8, AGO1, ANKRD45, FGL1, OSBPL1A, COA1, SH3BP2, MIR7-2, MYSM1, LUC7L2, PWP2, PADI3, BAGE4, AGTPBP1, CTDSP1, FADS3, NCOA5,
LOC100507462, LRRC61, SESN3, OPA1, PTPRK, CMPK1, IFITM3, SGCE, MIA2, RAB4B-EGLN2, PGAM2, F8A1, CPS1-IT1, MIR3175, PEX6, APOLD1, RNH1, GCH1, GGH, FKBP14, EDRF1, LGALS17A, MIR23A, EGR1, CARD19,
DUX4L2, PSME4, KLHDC1, DHRS3, BCL2L13, H2AC17, ERCC6L, CTDSPL2, H2BC8, SETD9, DPY30, BCL7C, SMAGP, RPL18A, FBXO28, F2RL3, PLGLA, EIF1AX, RGPD8, NID2, NOP53, JAG1, PRORP, ERCC5, PKMYT1,
NDUFB2, GPR107, SLC9A7, RCAN1, PSMG3, BCO2, SFXN2, ARL6IP1, MCIDAS, CBFB, NSMCE1, ALG2, BBLN, MIR4523, BRME1, CCL3L3, LRRC15, CCDC144BP, NPC2, ARSK, AKAP7, CAMK2G, LGI4, EYA3, RNF139,
ARF3, MARCHF5, SAMD10, HEY1, MNMIP1, ICAM5, KBTBD6, POLR2J2, MIR4651, DDX3X, WASHC4, ARHGAP45, LOC730102, ANAPC16, SMIM29, CCDC86, ABCA11P, FOXA1, CCNT2, SH2B1, MAN2C1, H2BC20P, RABGGTA, MED24, C17orf100,
FAM24B-CUZD1, FLCN, FAM224A, MIR92B, MYL12A, ARRDC1, SLC25A4, ANKRD20A2P, HLA-H, MCMBP, MTCH2, PRDM8, FBXL6, DOCK4, HINT2, LRRC25, GNPTAB, HNRNPAB, BHLHA15, CPSF2, LHX1, GRB14, SIK1, BCKDK, FBXW11,
LOC442132, BAG3, NEO1, CCDC83, HIKESHI, IRF6, GAPVD1, MIR1470, FAM138D, PIK3R5, PWP1, MIR124-2, SLFN11, GARIN2, MSN, FBXO22, CHPF2, SLTM, CALU, HIGD2A, FGGY, EFCAB6, EPHB3, MIR124-3, C1orf122,
LRRC45, SERPING1, GGCX, EIF3G, SHPRH, BCAR3, GBF1, ARIH1, SAT1, FAM222B, PGLYRP2, RAD51D, CYREN, NAGK, PCYOX1, SMARCA5, COL7A1, EAPP, LINC00222, ARL5A, IMPACT, MALT1, DRD4, PJA2, NAA20,
H2AC11, FOXC2, MIR4795, AGFG1, NUDCD2, PRAP1, PRKN, MFNG, PRR7, LRRC49, EXOG, ORC1, PDE12, PCBP2, NONO, REX1BD, AQP7P1, LOC728024, H2BC5, CER1, GLIPR1L2, MIR4429, CLK2, CIZ1, PIGY,
MIR9-2HG, FAM167A, CYB561A3, SLC25A23, SERPINA3, METTL25B, ALDH3A2, ASB6, GLTPD2, ACAA2, NCAPD2, AGXT, POLG2, MDK, EDNRB, MIS18BP1, PKLR, FBXO32, HSPB2-C11orf52, DNAJC28, SERPINA10, APOC1P1, HIPK3, IQSEC3, RTL10,
PMEL, MIR3190, MBTPS2, ATF7, SLC25A13, NDUFS4, HK2, AMMECR1L, MUS81, ERMAP, MSI1, IARS2, PGK2, BCL3, CPEB3, HECTD4, CECR3, KRTAP2-4, DPY19L2P2, RHOV, MIR3655, SPMIP5, MFSD8, COX20, POMP,
PLBD2, NAPB, APPL2, H2AZ2, SEL1L, LRRC8C, IQCK, NAALADL2, DENND1C, SMC1A, H4C1, PNMA1, CCDC40, CCDC122, PRM1, ESRP2, BOD1L1, LOC100505795, EIF6, SAR1B, LDLR, LOC100505478, SHLD2P1, MIR4439, GSTM4,
CCT3, NUAK1, COPG2, AMOT, GSTA5, DPM3, NBAS, NBEAP1, RPL21, CCDC126, QKI, ATP5MGL, LOC100506207, PROCA1, SERPINA7, HCFC1R1, DAW1, ARSJ, SLC25A11, LOC100506804, PPM1M, BRI3BP, FCMR, RPUSD1, PANX1,
SH2B3, EBNA1BP2, APEX1, IFT57, PCK1, HOXD8, SHTN1, SERTAD2, HAPSTR1, FBL, HADHA, MRPL39, ANTXR2, ATP6V0A2, GPX4, LIMS4, RFX2, FIBP, LOC63930, NT5C2, RBBP6, MUC20, NOL6, SKP1, RASGRP2,
IQGAP1, ARHGEF16, GPR108, MIR4799, MACIR, CNOT3, KIRREL2, FAHD2B, MIR623, PKM, AQP11, FAM95B1, RNF146, PRR19, LURAP1L, MIR1253, NFE2L2, BBC3, KCNB1, MOB2, ANKRD27, AK8, MIR1244-1, PEX11A, PARL,
CTSA, RFC5, APBB3, EFEMP2, CD8A, PSAP, AKAP9, NACC2, GPD1, HSPB3, MIR941-4, MEN1, MAP3K20-AS1, KBTBD13, NEFH, PSMB1, ANKRD18B, ARG1, MEA1, PLA2G12A, SACS, ATP2A1, ANO10, PHLDA2, C1QTNF6,
FLJ37035, SEC22C, SLC7A5, PARP3, RUMY4, RRAGC, HAND2, MRPL48, ABTB2, FNDC4, PSG3, DTL, MIR3613, ENC1, PAX9, FHIP2A, ATXN3, CR1L, SLC16A13, DXO, GMCL1, MCOLN1, MIR4500HG, ARFGAP2, GPAT4,
GNRHR2, SHH, POLR3D, LRRC32, LOC100128682, CIT, ISY1-RAB43, CRELD2, LOC100288748, MIR1204, RAMP2, LRRCC1, SCML1, RBM12B-AS1, APOC3, AZGP1, FSTL1, C19orf33, ARID4B, LOC283335, MRPL32, MSRA, SLC22A17, FRYL, ATG4C,
LSM6, LANCL2, ELAPOR1, CHCHD7, ICOSLG, PRRC2C, AHCTF1, LRRC3C, FH, CD276, FICD, NOMO1, SCNN1A, RFX5, SLC22A9, DESI1, POLR1D, EMC6, RBX1, PARP15, DDX52, S100PBP, NADK2, MLF1, MIR33B,
CXXC4, RAB24, POLE3, HOXB6, PRECSIT, C6orf141, JUP, MIR4278, MIR4526, GOLGA7, RRM2, ADA, LINC00309, ALG14, NME9, OLR1, PCDHGA11, NRDE2, MIR1184-2, HCN2, HYKK, HAS2, RHCG, PRKACA, PTAR1,
MIR4792, EPB41L4A, MCAM, PHKB, CDK5RAP3, ITGB2, SFRP1, RNF167, NDRG1, KLF13, NOTCH2, PRPF8, DDX19A, ATPAF2, PIKFYVE, PTPRR, RBMXL1, DCBLD2, NDUFA12, MIR1973, CCT8, MIR4485, ACTMAP, BAGE3, FBXO2,
INPP5B, ADGRB2, LIPH, ENTPD3-AS1, KRAS, CCDC148, FGF19, SEC23B, LAPTM5, ERI1, PEAK3, PCLAF, RAD54B, PIP5K1A, GEMIN4, LCAT, ABCD4, GATB, SLC67A1, MPV17L, ITGAL, COG7, RPL37A, HDGFL2, LYPLA2,
IKZF4, KRABD3, RCC1, RAD21, NOD2, RNF217-AS1, EFNA5, RWDD2A, DRAM2, ATG7, HOXA4, RTCA, LINC02909, DDX11, ARPC4-TTLL3, SELENOM, RIPPLY1, MTRES1, DRAP1, HAVCR2, SLC2A12, PAQR7, RPS12, DCAF7, OSCP1,
MDGA1, CMIP, GAB1, SGK1, HTR1D, NUDT17, COMTD1, MCCC1, MED26, RBMS1, MTRF1, EDEM3, SGMS2, NEK2, GPBP1L1, NKRF, FEM1C, PYGO2, PDCD10, GPRIN1, KIN, NHSL1, SH3BGRL, IDH3A, PPA2,
DYNC1I2, HSPA14, NR4A3, LOC100130880, SMCO4, DNAL1, AP1S2, GPRASP3, CD248, OXTR, NMB, PRKD2, KRTAP4-9, HOXA2, RAB27B, NSRP1, ETFDH, KIR3DX1, MTFR1, DOLPP1, PPIL1, ANKRD52, AHCYL2, LOC284344, HIF1AN,
GFPT1, MLYCD, PER2, RNF20, APH1B, ABCC11, SGSM2, DAAM1, PPAN-P2RY11, GIGYF2, SCN3B, COMMD6, PTK6, PRIMPOL, APOL4, LINC00261, DYRK1B, NDUFAF2, ADAM17, C2CD3, ABCA3, IQGAP3, NUDT16L1, PPAT, CC2D2A,
MYLK, PMF1-BGLAP, PMS2, NABP1, LRPAP1, CFAP276, FAM117A, RHOD, SDAD1, EVX2, INIP, HSPA9, GYPC, NUF2, ATP5F1A, MRPL13, HHAT, PTPN13, LTBP3, GPR37, SGO1, MIR128-1, MARCKS, FOXP1, CEND1,
NUP93, ROBO4, CAPZA2, CDK2, MTVR2, SERHL2, RANBP3, NMT1, DNAAF6, GSPT2, ACOT8, DGCR6L, CPSF3, DNAJC10, PDCD6, DRC9, CCT5, LOC100507140, DIPK1A, MTFR1L, NMBR, AXIN2, FBXO24, ICAM2, PHLPP1,
GPHN, PNRC1, FUNDC1, NR2C2, NDUFB9, LDHB, CISD2, PCBP1, PCSK7, OLIG3, CT45A1, PCYT2, LMO2, LZTS3, MED15, CCN1, PRDX1, CACTIN, MTR, ARHGAP11A, AKTIP, MCRIP1, SLC7A5P2, HS6ST1, RBM41,
MIR4697, FARSA, DDX56, TENT5A, AKT1S1, PIGF, SLC52A2, PARP10, NUMA1, MAGEL2, TRAPPC14, MARCHF3, CKAP2, KIF9, DROSHA, HPS1, DARS1, MRPS30, PIP4K2A, POLR1B, POR, C1R, QPRT, GALNT3, MIR3148,
BCL7B, PELP1, FBXO42, POLB, PAM, FAM43B, REREP3, AKAP5, NSD1, H2BC14, ATP5MC1, MIR1915HG, CLINT1, COL26A1, SMC3, CCP110, MAB21L4, CHUK, PNCK, FNBP4, C11orf71, NAA40, PLEKHF1, IK, KLHL24,
LRRC46, ATRX, FXR2, ANKRD54, ARMCX5, FLJ37201, AVEN, DUSP11, LATS1, RBP4, H4C11, SCYL1, AIM2, NPAS4, FAM177B, DIABLO, SLC16A14, RRM1, ARRDC2, SIK3, ATG101, KCNA2, CIMIP5, IPO11, DDX5,
APOB, NPRL2, ITSN1, EEF1G, MMADHC, FGF12, MAP4K3, H2BC18, PRKAG1, MEF2D, MT1X, PTK2B, SLC27A2, PRKCE, CASC3, DDX19B, MRPL45, IDI1, DNAJB9, PRSS3, FAM53C, ARL6IP6, NET1, HFE, KMT5A,
G3BP2, LIMA1, SLC46A3, PRNP, NOTCH3, CCNL1, MRPS5, MRPL11, INO80C, SLC25A33, ZBED11, ABHD12, LPP-AS2, ABCD3, MAGOH, ROCK1, COX15, ANKRD50, COPS7A, CRYGC, MAPK8IP3, ARPC1B, OSCAR, RUFY1, MTMR8,
PLEKHG3, CES1, ATP7A, FAM138C, H2AC14, CELF1, BORA, LRCH4, NMT2, VMA22, ATIC, LOC100507217, ERICH1, ALKBH1, MIR205HG, PIK3R1, RNF224, BIRC6, BMI1, CYP3A43, COL2A1, INTS1, MSANTD3, LOC100132741, CALML4,
HS3ST3A1, EBF3, COX6B2, OTUD5, PCSK6, CHD3, DENND4A, LDHD, MAP3K4, LSM1, DNAJC19, E2F4, NKTR, GALNT2, FLJ42351, PIGW, PGAP2, PNISR, MED31, H2AC21, FAM90A25P, RPS25, SIRT6, NMD3, CREB3L2,
FAM120AOS, COA7, CAPN7, LINC00273, GPRASP2, HMBS, VCF2, EFCAB10, BCL2, EXT1, RNF145, IGFBP4, OPTN, MRPS6, ASB8, NFKBID, PSMD14, ORMDL2, SPMIP4, GSR, IARS1, CD5, CHDH, PHF8, MIR1229,
IFITM1, GALNT13, AGBL3, HSD11B2, MMP15, NBPF10, LINC00410, KLF15, LRRC8C-DT, COPS6, PLGLB2, NOTCH1, DHX34, JSRP1, INVS, FNDC3B, SLITRK4, PPP2CB, SLC22A15, ISY1, GNG8, AOPEP, MIR4738, BTAF1, RLF,
PPP3R1, MIR200C, PDHX, H2AX, OVOL2, FBXL3, METTL25, MYO6, ARHGAP42, MIR1538, RNU11, C9orf85, RCHY1, CYB5R1, STN1, LDLRAD3, HNRNPA1L2, DNAJC5, SLC39A9, HDAC8, IL17RE, CCDC85B, RPL12, MST1R, CREBRF,
FOSL2, ITCH, RABEP2, COQ3, LOC400927, CIITA, OGFR, SLC19A3, ATP5ME, CSK, ME2, KCNJ18, ADK, LOC389906, PTTG1IP, KBTBD4, CORO1B, SH3GL1, PRELID3B, GP2, CCNG2, RPS19BP1, TOP6BL, DEPP1, GLRX3,
BZW2, FNTB, AP5M1, DAD1, RRP9, HEXA, PCDHGB1, E4F1, CSPG4, RAB3IP, PPM1K, POU3F1, SELENOV, MIR3913-1, FAM217B, SET, SEPTIN10, ADSL, OLA1, ABT1, ARL16, FARSB, PTPN18, SEPTIN7P2, NT5C3A,
DGKH, INTS3, B4GALT1, SKI, IL18, ANKRD20A5P, CNOT11, DNAAF11, LINC02902, SIM1, LINC00051, PPIAL4C, SETD7, DLG1, CYP17A1, MIR181C, KRIT1, MTERF1, NCDN, MUC1, INTS4P2, PDS5B, PTTG1, RPL30, IQCF1,
HNRNPA3, GPRIN2, RNF41, GLI1, PLAU, MIR3193, NAXD, AUNIP, MBD2, RIPOR1, PLK1, LINC00475, FKBP4, SCRN2, ADI1, CASP9, DTD1, DDIT3, NEK7, DHX58, ATP5F1D, HLX, RABEPK, DCUN1D4, CDC42BPA,
ARHGAP32, DNMT3A, PPFIBP2, GPRC5A, HOXA5, MICALL1, NKG7, SLC39A13, SLX1A-SULT1A3, MAK16, CDC37L1, GNG11, ARPC5L, CDK7, DENND4B, MIER1, ARNT, SLC39A10, LINC00479, COPB2, FBXL5, CTF1, SLC39A3, GOLGA3, HMGN3,
NGDN, KCNN2, PRR15, LINC01816, OSBPL7, CCDC68, PSMB2, BCAR1, PAICS, FOXO4, SLC37A3, CCDC106, PGAP3, DZIP1, CYSTM1, RUBCN, CDC42BPB, NT5DC1, RTL8A, FZD1, ADISSP, CFAP97D1, RELL2, FBXO47, BRPF1,
RHBDD3, ADORA2A-AS1, MPND, ODF2, ENTPD4, NPHP3-AS1, NABP2, RBM42, BICD1, PSMG4, GDF15, MRC2, CALCOCO2, SLAMF7, PPME1, SH3RF2, HAND2-AS1, NUMBL, GTF2A1, ARHGAP9, PKN3, CLLU1, SARM1, EID2, DCUN1D2,
DARS2, COX5B, ELP4, FIP1L1, DPF3, MYO1D, NUP58, LSM14B, H1-4, NEU1, FBXO4, CAB39L, CUL4A, NCAPH, ARG2, CRACR2B, SLC7A2, IER5L, PYGM, LRRC43, IKZF5, MIR302C, MLH1, C1orf115, PPP1R12C,
RAB9A, G0S2, KCTD2, EIF4EBP1, LIMS3-LOC440895, KCTD17, SLC35G6, IL4, CFAP68, PLCG1, MTRNR2L6, CHURC1, BRI3, AMOTL2, SEPTIN11, EP300, NES, PTPN23, C18orf32, CEP170, PRKCH, PMS2P1, RNF7, LAMP3, CTSS,
NFIL3, RGS9, MIR663A, SLC12A5, EEF2, PNPO, ATP1A3, MTRNR2L3, BBS7, ARL4D, MIR4734, PPP1R35, ANO4, FAM27C, MED28, MIR564, GINS3, NANP, AP2A1, SH3BGR, ALKBH7, NFATC2IP, MKRN3, RPL29, ADAMTSL5,
OXSR1, PPARGC1A, LRP10, CTSL, PRSS21, FLNB, CENPF, HIF3A, NFKB2, BRINP3, CSTF2T, PRR20A, CLN5, ARMC9, PLEKHH2, IL17RC, SLBP, KRTAP5-7, RPS14, HECA, PHLDB2, FST, IKBIP, KLF10, FAM182B,
GINS1, GIN1, PCDH1, ALX1, CORO6, CAMTA1, MAGED4B, NUDT21, GRHL1, CCL3, DUX4L5, PCDH9, CERK, NECTIN1, CA11, MAB21L3, HSD17B11, PRLR, NCKIPSD, ERBB4, GINM1, GRAMD1A, LOC729609, KRTAP10-4, HOXA10,
CHD7, MIR583, DENND3, EEF1E1, HERC1, PGAP1, MEIOB, MEG3, NPTXR, SCNN1D, SH2D3C, DKK1, PHOSPHO2, HPS4, HJURP, ANXA1, OSTC, POFUT4, PCDHA12, H3C2, GUCA2A, RNF115, KLHL9, FAM66A, BNIP3L,
CLDN23, CCDC78, MRPL34, SLC38A3, LINC00426, PIP5KL1, PPIF, ORAI1, HVCN1, SBK2, RFX4, CDIN1, SLC25A30, POU5F1B, FUZ, RTN4RL2, PEAR1, PIGK, IFI27L2, ELOVL6, DHFR2, MIR155HG, RPL27A, CANX, FKBP11,
PTCD3, PAX5, PLCE1, PWWP2A, EVX1, FGF7P3, RHNO1, MDN1, PLEKHA1, LINC00466, ARHGAP18, LOC642852, EPB41L2, COPS5, LRRIQ3, MAST3, CFAP36, EFNB3, MYDGF, CDC42BPG, GPATCH3, CFAP221, LOC100506368, MIR4785, RANGAP1,
CCDC18, NELFCD, IRF4, RASAL1, GLB1, CPNE9, CT62, MRPS7, GNG7, GTPBP4, LOC90784, AMH, LOC100506801, DDX50, DSTNP2, PDZK1, MAN2B1, MR1, B3GNT1, KSR1, RALGAPB, GGA1, NCBP1, IKBKB, MIR4519,
FAAH2, ARFGAP3, NPEPPS, PDX1, PRRT3, CDH2, DCAF13, AMZ2P1, CDKN2C, P2RX6P, TEDC2, RPF2, C1orf159, AGPS, PDE7A, CYBRD1, PRAC2, RGS10, SELENOT, RNF186, MISO1, MIR4673, OR1D5, MPC1, RPL23AP53,
CHST2, ANKLE1, H3C10, S1PR1, MIR4281, PROS1, DCTPP1, B3GNT4, OTUD1, MIR4516, SERPINE1, HSD17B14, RASAL3, FAAP20, RIOK3, CAV1, HHIPL2, KANK2, MIR449C, GPX2, SAMD1, SESN2, RGS1, LMCD1, ATP6V1C1,
REV3L, IRAG2, ATP5F1EP2, ECE2, DYRK1A, PRICKLE2, MIR425, ANKRD26, H3C6, GALNT8, IL27RA, BTF3L4, DCAF5, SLC30A1, D21S2088E, MIR3665, PAX7, MIR1292, CILP2, RBM12B, MIR2861, DCP2, ITGA2, CHCHD2, OTP,
LOC728392, OTOAP1, RYR1, EMC7, MIR99B, LCN15, C8B, MYO1E, MIEF2, NSFL1C, HMGN5, GADD45A, GYPE, RAPGEF3, RTBDN, OPHN1, HLF, SLC35A5, RRN3P1, AFF1, LOC646862, CACNG6, CASP7, DMTF1, NCOR1,
RAVER2, POU2F2, SLC29A1, ALPK1, AFDN-DT, EIF4H, H4C13, COPS3, IGFBP3, SLC35G1, CDA, DTX3L, FPGS, GPS2, MRPL1, AHI1-DT, C19orf73, PLRG1, PPM1G, HPD, HIGD1A, CGB1, NCOA2, MIR9-1, NNT
